# ZNF25 (zinc finger protein 25)

Organism: Homo sapiens
Source: ChEA3 tissue library, brain
Content: genes co-expressed with the factor in samples of this tissue

Co-expressed genes (300):
PREPL, SCN2A, TMOD2, CNTN1, GABRB2, SV2B, DNAJC6, MYO5A, FRMPD4, AK5, NAP1L2, CADM2, SGIP1, NAPB, KRT222, GLS, GABRA1, HLF, GABRG2, VSNL1, KCNA2, DNM3, SLC4A10, NEGR1, SERINC1,
SORL1, REPS2, IPCEF1, ITPR1, LONRF2, KIF5C, KCNQ5, SPARCL1, PSD3, PRKACB, GRIA2, KCNMA1, GPRASP1, NALCN, EPS15, ADAM22, ZNF365, NRXN1, CALM1, PEX5L, STXBP5, ARFGEF3, CHN1, SPTBN1, RTN4,
SYT1, OPCML, ST8SIA3, FRRS1L, RGS7BP, DLGAP1, GRM5, SERPINI1, ARHGAP20, CREG2, KCNC2, DLG2, AKAP11, STXBP5L, HPCAL4, DOCK3, GDA, NSF, PJA2, C11orf87, UNC13A, SCN8A, HCN1, MAP3K5, KCNH1,
PRKCB, MYRIP, GRIN2A, NR3C2, SNAP25, RGS7, GUCY1B1, SYN2, PLPPR4, ARHGEF9, MBNL2, CLASP2, ATP9A, JAKMIP1, ATP2B2, DCLK1, ANK2, SLC24A2, MOAP1, HIVEP2, RAPGEF4, CHL1, SYT11, RIMS1, CACNB4,
HSPA12A, NECAB1, PPP3R1, GABARAPL1, RAB3C, SPTAN1, ERICH3, ACSL6, PTPRT, OXR1, PNMA2, PLCB1, LMBRD2, ARHGEF12, PRKAR1A, CPEB3, RGS4, PRNP, SHC3, MEF2C, CPE, RXFP1, DIRAS2, SLC7A14, UNC13C,
RBFOX1, PRKCE, SNAP91, GABRA2, MFSD6, CNKSR2, RAB6B, NAP1L3, PIK3R1, RAPGEF5, ATP6V1A, OPTN, DOK6, RNF11, TRHDE, MICU3, IGIP, INPP4A, GRIA3, RAB6A, CLCN4, VSTM2A, BRINP2, MAP1A, LMO3,
C1orf115, KCNS2, SGTB, ATP8A1, NR1D2, YWHAG, CLIP4, CYRIA, SMARCA2, KIAA0319, TRIM2, GPR179, GABRG1, GABRA4, KIAA0513, DYNC1I1, IDS, GAS7, CHIC1, NDFIP1, MTURN, MAPK1, PPP3CB, PDE4DIP, KIAA1549L,
EFR3A, RCAN2, DOCK9, LSAMP, RAB11FIP4, PI4KA, LRRK2, SCN1A, CCDC85A, SYT16, MAP2, UNC80, SLC9A6, GPM6A, CLVS2, ATP8A2, ADGRB3, CBLN2, FRY, ARHGAP26, MRTFB, VXN, ATXN1, YWHAH, PPP1R16B,
SUSD4, VPS13D, SLC2A13, PPP2R2C, SLC1A1, RTN3, NMNAT2, AJAP1, ATP2B1, EIF4A2, KCNB1, GUCY1A2, GPR158, TTLL7, ATP2B3, WDR47, KCTD16, CDK14, ASTN1, HERC1, BTBD8, SAMD12, PPM1A, UBR3, HTR2A,
SVOP, NCOA7, MYCBP2, NDRG4, RYR2, TNR, SORBS1, PAK1, GAD2, AKT3, LRP1B, NPTN, FBXW7, PPFIA2, CTNNA2, KBTBD11, GLT1D1, HS6ST3, PTPRR, PCDH10, SYNE1, HTR5A, ATRNL1, SCN2B, PDE8B,
PRUNE2, ATP6V1C1, SH3GL3, GRAMD1B, TACC1, KCNK1, LNX1, SLC60A1, LANCL1, PHF24, SECISBP2L, KIF3A, PPP3CA, LDLRAD4, KLC1, RASGRF1, SULT4A1, PTPN11, FAM169A, FUT9, RTN1, SPOCK3, ELMOD1, SH3GL2, KALRN,
DCAF6, SYT13, C1QL3, CDKL5, SYP, CAMK2A, ARHGAP21, THRB, NLK, KIF5A, SPTBN2, MAPK10, CACNA1E, RASGEF1A, ZDHHC23, PAFAH1B1, PNMA8A, RAP1GAP2, CRACDL, LRFN5, CALN1, KLF9, CHRM3, CRYM, CSRNP3
